PITRM1
Homo sapiens, miEAA, NPInter mature

microRNAs (3):
hsa-miR-193b-3p hsa-miR-502-5p hsa-miR-93-3p
